regulation of protein localization to nucleus (GO:1900180)
Caenorhabditis elegans, WormEnrichr library GO Biological Process GeneRIF Predicted zscore

Set type: genes predicted for the term from their co-expression with genes already linked to it

Genes (200):
adr-1, afd-1, ain-2, alg-2, ama-1, ani-1, apc-17, arid-1, asd-1, atg-9, atm-1, attf-3, B0511.12, baz-2, bet-1, bet-2, bltp-2, C06B8.7, C52B9.8, cam-1, cbp-1, ccr-4, cdc-25.2, cdh-4, ceh-44,
chd-3, chd-7, cip-2A, citk-1, cls-3, cmtr-1, cnk-1, cnt-2, coh-1, cpt-1, csk-1, daf-1, daf-2, dcap-2, din-1, dip-2, dpy-21, dpy-22, dpy-27, dpy-28, ebax-1, efn-4, egl-27, elks-1, emb-5,
F12F6.1, F25B4.3, F39C12.1, F46H5.4, fnip-2, gck-4, gei-4, gei-8, gex-2, hcp-6, hecd-1, hmp-2, hmr-1, hrpr-1, hrpu-1, icp-1, isw-1, jac-1, jmjd-2, K10C3.4, lat-1, let-418, let-526, let-711, let-765,
lex-1, lgl-1, lin-13, lin-17, lin-36, lin-38, lin-59, lin-66, lron-11, lrp-2, lsy-12, M03C11.3, mab-20, madd-2, magi-1, magu-1, mbk-2, mcd-1, mel-11, mep-1, mig-38, mrck-1, mtm-3, myrf-2, nhl-2,
npp-3, npp-8, nsy-1, nurf-1, pbrm-1, phf-10, phkb-1, pis-1, pkn-1, plx-1, pole-1, pop-1, ppm-1.D, pqe-1, pqn-15, pqn-20, pqn-41, pqn-65, pqn-80, pqn-87, prp-8, ptp-3, pygo-1, R04E5.8, rbc-2,
rbr-2, rga-9, rgr-1, rig-4, rpi-2, sam-10, sas-1, sax-2, sax-3, sax-7, scc-3, sdc-1, sdc-3, sea-2, set-16, set-26, sfa-1, sftb-1, sma-9, smc-3, smk-1, snf-6, snrp-200, soap-1, sop-2,
sop-3, spat-3, spc-1, src-1, ssl-1, sup-17, sup-26, sup-37, sur-2, swsn-1, swsn-4, swsn-7, T24B8.7, taf-1, tam-1, tbc-13, ten-1, tftc-1, tlk-1, toe-4, tol-1, top-2, tres-1, trpp-9, trr-1,
tsct-2, ubr-5, unc-26, unc-33, unc-34, unc-40, unc-71, unc-73, unc-84, vab-1, vab-15, vps-50, wdfy-3, wnk-1, xpo-1, Y38C1BA.1, Y39G10AR.11, Y50D7A.8, Y60A3A.11, Y71G12B.13, Y75B8A.6, Y79H2A.3, Y92H12BM.1, zfp-1, zoo-1
